# patterned macular dystrophy 1

Organism: Xenopus laevis
Source: Alliance of Genome Resources disease annotations
Evidence codes: IEA electronic annotation

A patterned macular dystrophy characterized by bilateral accumulation of pigmented or yellowish material at the level of the retinal pigment epithelium in lesions that resemble the wings of a butterfly that has material basis in heterozygous mutation in the PRPH2 gene on chromosome 6p21.

Associated genes (2):
- prph2.S (peripherin 2 (retinal degeneration, slow) S homeolog): implicated via orthology, IEA based on PRPH2 (Hsa)
- prph2.L (peripherin 2 (retinal degeneration, slow) L homeolog): implicated via orthology, IEA based on PRPH2 (Hsa)

Identifier: DOID:0060866
Synonyms: butterfly-shaped pigmentary maculary dystrophy 1; MDPT1
Parent terms: is a patterned macular dystrophy
